Organism: Rattus norvegicus
Source: Gene Ontology annotations
Aspect: biological process
Evidence codes: IEA electronic annotation; ISO sequence orthology; ISS sequence or structural similarity

Genes annotated directly (2):
- Ccl2 (C-C motif chemokine ligand 2): involved in, IEA; ISO
- Cd300lf (Cd300 molecule-like family member F): involved in, ISS; ISO

Genes annotated directly: involved in, ISO (5):
- C2 (complement C2)
- C3 (complement C3)
- C4a (complement C4A (Rodgers blood group))
- C4b (complement C4B)
- Cfb (complement factor B)

Further genes annotated to more specific terms (2):
- Abca7 (ATP binding cassette subfamily A member 7)
- Trem2 (triggering receptor expressed on myeloid cells 2)

GO term: positive regulation of apoptotic cell clearance
Any process that activates or increases the frequency, rate or extent of apoptotic cell clearance.
Identifier: GO:2000427
Synonyms: positive regulation of apoptotic cell removal; positive regulation of efferocytosis; positive regulation of programmed cell clearance
Parent terms: is a positive regulation of phagocytosis; is a regulation of apoptotic cell clearance
Regulates: positively regulates apoptotic cell clearance
Child terms with annotated genes: positive regulation of engulfment of apoptotic cell (2)
